UEVLD
Homo sapiens, miEAA, NPInter mature

microRNAs (80):
- hsa-miR-106a-3p
- hsa-miR-106b-3p
- hsa-miR-10a-3p
- hsa-miR-1252-5p
- hsa-miR-129-2-3p
- hsa-miR-130a-3p
- hsa-miR-130b-3p
- hsa-miR-136-3p
- hsa-miR-138-2-3p
- hsa-miR-142-3p
- hsa-miR-148a-3p
- hsa-miR-148b-3p
- hsa-miR-152-3p
- hsa-miR-153-3p
- hsa-miR-155-3p
- hsa-miR-17-3p
- hsa-miR-20a-3p
- hsa-miR-20b-3p
- hsa-miR-301a-3p
- hsa-miR-301b-3p
- hsa-miR-302a-3p
- hsa-miR-302b-3p
- hsa-miR-302c-3p
- hsa-miR-302d-3p
- hsa-miR-302e
- hsa-miR-30a-3p
- hsa-miR-30b-3p
- hsa-miR-30c-1-3p
- hsa-miR-30d-3p
- hsa-miR-30e-3p
- hsa-miR-3145-3p
- hsa-miR-3153
- hsa-miR-3154
- hsa-miR-3185
- hsa-miR-3202
- hsa-miR-331-3p
- hsa-miR-372-3p
- hsa-miR-373-3p
- hsa-miR-379-3p
- hsa-miR-380-3p
- hsa-miR-411-3p
- hsa-miR-4282
- hsa-miR-4295
- hsa-miR-4315
- hsa-miR-448
- hsa-miR-452-3p
- hsa-miR-454-3p
- hsa-miR-517b-3p
- hsa-miR-519a-3p
- hsa-miR-519b-3p
- hsa-miR-519c-3p
- hsa-miR-519d-3p
- hsa-miR-520a-3p
- hsa-miR-520b-3p
- hsa-miR-520c-3p
- hsa-miR-520d-3p
- hsa-miR-520e-3p
- hsa-miR-520g-3p
- hsa-miR-520h
- hsa-miR-526b-3p
- hsa-miR-545-3p
- hsa-miR-548b-3p
- hsa-miR-548c-3p
- hsa-miR-548d-3p
- hsa-miR-548h-5p
- hsa-miR-548i
- hsa-miR-548j-5p
- hsa-miR-548k
- hsa-miR-548l
- hsa-miR-548n
- hsa-miR-548t-5p
- hsa-miR-548w
- hsa-miR-559
- hsa-miR-569
- hsa-miR-573
- hsa-miR-586
- hsa-miR-587
- hsa-miR-590-3p
- hsa-miR-9-3p
- hsa-miR-93-3p
